GO term: NMDA glutamate receptor activity
Species: Sus scrofa
Database: Gene Ontology annotations
Description: A cation channel that opens in response to binding by extracellular glutmate, but only if glycine or D-serine is also bound and the membrane is depolarized. Voltage gating is indirect, due to ejection of bound magnesium from the pore at permissive voltages.
Identifier: GO:0004972
Synonyms: N-methyl-D-aspartate selective glutamate receptor activity; NMDA receptor
Parent terms: is a glutamate-gated receptor activity; is a voltage-gated monoatomic ion channel activity
Aspect: molecular function
Evidence codes: IBA biological aspect of ancestor; IEA electronic annotation

Genes annotated directly (3):
- GRIN3A (glutamate ionotropic receptor NMDA type subunit 3A): contributes to, IBA | enables, IEA
- GRIN3B (glutamate ionotropic receptor NMDA type subunit 3B): contributes to, IBA
- GRIN1 (glutamate ionotropic receptor NMDA type subunit 1): contributes to, IEA | enables, IEA

Genes annotated directly: enables, IBA; IEA (4):
GRIN2A, GRIN2B, GRIN2C, GRIN2D
